Relations of Homo sapiens PRKAB1 in MSigDB transcription factor motif sets, through Pathway Commons

PRKAB1 has its expression controlled by ELK1; ESRRA; GABPA; GABPB2; HOXA4; LHX3; PRRX2; TLX2; VSX1.